Disease: Micronuclei, Chromosome-Defective
Species: Homo sapiens
Database: Rat Genome Database disease ontology annotations
Description: Defective nuclei produced during the TELOPHASE of MITOSIS or MEIOSIS by lagging CHROMOSOMES or chromosome fragments derived from spontaneous or experimentally induced chromosomal structural changes.
Identifier: DOID:9006676
Synonyms: Chromosome-Defective Micronucleus; Genotoxicant Induced Micronuclei; Genotoxicant-Induced Micronucleus
Parent terms: is a Chromosome Aberrations
Evidence codes: EXP inferred from experiment

Genes annotated directly (28):
- APEX1 (apurinic/apyrimidinic endodeoxyribonuclease 1): EXP from CTD PMID:22245109
- AS3MT (arsenite methyltransferase): EXP from CTD PMID:24361376
- CDKN2A (cyclin dependent kinase inhibitor 2A): EXP from CTD PMID:26410583
- CYP1A1 (cytochrome P450 family 1 subfamily A member 1): EXP from CTD PMID:23138419
- CYP2E1 (cytochrome P450 family 2 subfamily E member 1): EXP from CTD PMID:22156006
- EPHX1 (epoxide hydrolase 1): EXP from CTD PMID:22156006
- EPO (erythropoietin): EXP from CTD PMID:30944280
- ERCC4 (ERCC excision repair 4, endonuclease catalytic subunit): EXP from CTD PMID:21216194
- GSTM1 (glutathione S-transferase mu 1): EXP from CTD PMID:20951227
- GSTT1 (glutathione S-transferase theta 1): EXP from CTD PMID:16702390
- H2AX (H2A.X variant histone): EXP from CTD PMID:26651356
- HIF1A (hypoxia inducible factor 1 subunit alpha): EXP from CTD PMID:23065176
- INS (insulin): EXP from CTD PMID:27884723
- LNCRI (lncRNA radiation induced regulator of PLK1 and RAD51): EXP from CTD PMID:29216366
- MGMT (O-6-methylguanine-DNA methyltransferase): EXP from CTD PMID:26410583
- NFE2L2 (NFE2 like bZIP transcription factor 2): EXP from CTD PMID:27774770
- POLK (DNA polymerase kappa): EXP from CTD PMID:26651356
- PON1 (paraoxonase 1): EXP from CTD PMID:26839999
- PPP2R2A (protein phosphatase 2 regulatory subunit Balpha): EXP from CTD PMID:25772433
- PPP2R5C (protein phosphatase 2 regulatory subunit B'gamma): EXP from CTD PMID:25772433
- PPP2R5E (protein phosphatase 2 regulatory subunit B'epsilon): EXP from CTD PMID:25772433
- RAD51 (RAD51 recombinase): EXP from CTD PMID:9885240
- RASSF1 (Ras association domain family member 1): EXP from CTD PMID:26410583
- SLC6A3 (solute carrier family 6 member 3): EXP from CTD PMID:20875051
- TNF (tumor necrosis factor): EXP from CTD PMID:33961948
- XPA (XPA, DNA damage recognition and repair factor): EXP from CTD PMID:21216194
- XPC (XPC complex subunit, DNA damage recognition and repair factor): EXP from CTD PMID:21216194
- XRCC1 (X-ray repair cross complementing 1): EXP from CTD PMID:20223788
